Organism: Sus scrofa
Source: TISSUES (Jensen lab), experiments channel; confidence from 1 to 5 (part 3 of 3)
Aspect: BrendaTissueOBO

Genes annotated directly: confidence 1, Array, continued:
RAMP2, DXO, SLC25A27, SLC25A37, SSH1, ZBP1, DOCK1, APPL2, RFX1, KHNYN, RASIP1, ZFAND2B, ANO4, ADGRL2, PRR14L, TNFAIP3, UBXN7, TP53RK, MIR133B, SLC16A1, SLIT3, RPP38, PGD, DGKA, SFXN4,
C12orf4, KIF15, TRIM44, GBA2, CH25H, MYO1B, LOC102159861, OSBPL1A, MRPL14, SLCO2A1, CDK5RAP3, SNRPD2, GAP43, NPY2R, UXS1, EEF1AKMT3, FAM3C, SIPA1L1, DOCK10, UBE3B, AMOTL1, ACTR3B, SOCS5, LOC100622590, ATXN7,
AMOT, COPS8, HSPH1, ANKRD16, ARHGAP31, RAP1GDS1, MAP3K3, HNRNPD, DACH1, CLMP, ZNF280B, MPPED2, XBP1, PRRG1, TMEM63B, IKZF2, MKKS, ITGA10, EBF3, PGRMC1, TOP1, NCBP1, ZNF518B, PSPC1, VMP1,
RPL14, UBA6, STK16, CLEC16A, MRPS22, CCDC59, UGGT1, ARL2, ALMS1, IL17B, FYTTD1, RHOU, SETD2, NANOS1, ADGRL1, DCUN1D5, RAB13, SLC2A12, MTA3, SPNS2, RALY, ZNF521, MECP2, NCAPD2, SH3PXD2A,
FSCN1, ERCC8, C16orf72, MAPK8, POLH, CRBN, CCL5, METTL16, ELL2, RIMKLB, PEMT, NOVA1, TMTC3, TMEM42, PHF11, NPTX1, CHD8, CEP43, EDC3, PLXNA4, CKB, FCHSD2, SYPL1, TAOK3, NSUN7,
ACTC1, CLN8, NTAQ1, EXTL3, GLB1L, STAM, KIAA0930, PPP1R9A, CEP95, LYPLA1, FAP, COL4A2, NIPSNAP1, APOA1, MIR1224, ZNF326, CASTOR1, ZNF516, DUSP11, LAS1L, SEC14L1, PHLPP2, ANO10, ANKRD44, RPS8,
LRRC58, GALNT1, RPRD1B, SAV1, SDC3, AEBP2, PRTFDC1, PARP14, LRRC41, ABCA9, EP300, EFL1, ZRANB2, KDELR3, ATP2B3, TMEM63A, MESP2, ARID1B, PDHA1, ACTR1B, PM20D1, THOC7, MIR23B, MAP3K1, CIC,
LPP, A0A5G2QED1_PIG, CEP350, MAPK6, WASL, VPS35, TAF4, TAF15, IL17RD, RAB11FIP5, ELP1, TMEM245, HNRNPH3, CUEDC2, DUSP16, GOSR2, ZNF511, RPL7, NR1D1, ADCK5, EXOC5, E2F4, NFXL1, TM9SF2, NEDD8,
P3H1, TM4SF1, SRSF12, YIPF1, AQP5, SEC23B, MTMR7, WTAP, OTUD4, MRPL39, PEX1, TPD52, RAB8B, DACT2, MAVS, TRUB1, SKIC8, K7GLM8_PIG, RTTN, BCL6, RBM38, ORMDL3, RRP1B, MORN4, MOSPD1,
HECTD3, CIAO2B, AGPAT4, HDAC2, TP53BP2, MRC1, ATE1, SRRT, BUB1B, IRAK3, VBP1, MRPL22, WSCD1, GNB2, ARPC5L, FZD4, WNK3, SH3YL1, EIF3M, FCHO2, NAA38, FAM53B, MTX1, GUCA2B, FKBP5,
RAN, CPSF4, PLEKHO1, SLC35G1, SPPL3, DLGAP5, CLCN6, STAG2, UQCR10, TTI2, CTPS2, STC1, NIFK, TANC2, MAGI3, CASD1, KCNJ3, PSMB7, ZNF292, THOC1, CHD6, TMEM41B, ICA1, FAR1, PDZD11,
ORC3, GXYLT2, GRB2, TMEM185A, PSMD12, TRAF1, EIF4ENIF1, SAP130, GM2A, COQ9, TMEM62, EPS8, GLIPR1, PARP2, CPPED1, CHST2, DCAF17, VSTM2A, RER1, DAAM1, LSM3, UQCRC1, ARL2BP, MIR370, DDX50,
PIGP, IRAK4, SCLT1, KLHL32, NUDT21, EIF4E3, GPR107, RHOB, MED24, IFRD1, NUP62, KLHL9, WDR55, CCNT1, ELF2, SAR1A, AHNAK, LOC110258087, RPS23, DPH5, TMEM191C, NRF1, BAIAP2L2, AGK, FZD3,
HADHB, REXO5, PLS1, MAPKAPK3, ITGAV, ITGA5, ATP6AP2, LOC106504189, RPL24, OLFML2B, SARS1, BTBD3, PSMD11, WWOX, TDG, RBM10, ANKRD52, EIF2AK2, HAUS6, NONO, C1QTNF2, PRR13, BDH2, VSIG4, SYMPK,
PRDM5, GPBP1L1, CDK19, CLK1, THUMPD2, NSF, BECN1, INTS9, ANKRD50, SCD, ADAMTSL3, ZNF239, SORL1, ADAM9, NXF1, HGF, ICA1L, SMARCD1, HELZ, SSR3, FILIP1L, QTMAN, FAM120C, LRRFIP2, USO1,
TMEM237, DNAJC10, FAT3, LAMTOR1, DENND6A, NLN, ACOT9, MMAB, ASB7, TMEM260, IRF2, PSMD1, SNX27, PARD3B, MCL1, DENND1A, SLC38A9, LDB2, FAM120A, ITPRIP, SYN2, PHF8, CD9, PGAP1, PHRF1,
RTCA, PRKAB2, ANAPC5, CDKAL1, BAZ2A, GLIS3, MRPL19, SH3BP2, CGRRF1, ssc-miR-455-3p, LMO3, PKP4, GPRC5B, ANKRD46, MOSPD3, VAMP4, SIAE, ASB3, CLEC2D, AOPEP, ATG14, RPP40, MBOAT7, GOLGA1, HHEX,
TMEM41A, FGL2, ERLEC1, SLCO3A1, GGACT, ZDHHC16, RERE, TMEM167B, RAB29, PI15, F1SDC8_PIG, PSME1, MDC1, CCRL2, COA4, SCAPER, LYZL6, TAB1, IFT57, TOR3A, REEP6, ELP3, CALCOCO2, MXI1, VWA5B2,
HEMK1, JMJD8, NCL, CDC25A, COL11A2, TMEM128, ANKRD6, RAB30, PIK3R5, UST, LUC7L, BAIAP2L1, TENT5C, BHLHE41, PEBP1, H2AC12, GOLGA4, ALG3, POLD3, GNB5, VMA21, LPAR1, PITPNM2, LOC102167001, AMER1,
ANOS1-2, NAGA, RASGEF1A, CSPG4, LIFR, SEMA6D, RNF224, B4GALNT1, TCEANC, SPAST, MIF, RALGPS2, EXOC6B, ANGPT2, TRIO, ILK, MAP3K9, PEAK1, PABIR2, TMEM135, KHDRBS3, BRD10, GNAZ, PIM1, ADGRL3,
NSFL1C, EPC1, CDK7, TAPT1, NME6, SEC62, CD59, NAV1, CLCF1, FBXO7, MTHFR, APH1B, PLIN1, SPAG9, COL2A1, MTO1, SFXN5, NRIP1, LMF1, ADAM12, GATA3, ATG7, HABP4, CDKN1B, PRMT5,
LRRC47, SKA2, AP1B1, CDK5RAP2, EYA3, ATP6V1G2, FBXO6, SUPT7L, GYPC, TGFB2, SACM1L, OMD, UBR1, ZFYVE9, RUFY3, SNX14, LOC100511937, SPTLC2, ASCC3, CBX5, ABCG5, CYP11A1, CCDC88A, RETREG2, MYH1,
MYLK, LAMP1, MAPKAPK5, MCMBP, MAP4K4, MYSM1, LRRC8B, AUTS2, SCML1, PTPRD, COQ6, ATP1A4, EMX2, CPEB1, UNC50, C14H12orf43, CLDN11, FUT8, TCF21, CENPW, C7orf25, ADAMTSL1, PREB, STAT5B, ECH1,
METTL1, TEAD3, SLC9A9, TLR5, LZTS2, PLEKHA6, VTI1A, ARID1A, TMX4, ENAH, FEN1, I3LA07_PIG, CEP85, SLC35B3, TWF2, CSPP1, NUP54, ZBTB16, ADCY9, TMEM231, EGLN1, CHCHD2, ATP2B1, LSM6, LOC100156664,
TIMM21, UGP2, RPL32, UBP1, ATP8B2, RNASET2, ULK1, STS-2, UGGT2, CREBBP, ZC3H6, PHC3, FITM2, GPCPD1, ELP2, PLEKHA8, MAP3K12, PDE1A, COPB2, RBL1, PTPN3, TOMM34, RIN3, METTL3, CALCOCO1,
OGN, NSL1, USP6NL, UBL7, DYNC1LI2, OLFM1, RORA, SERTAD2, DAGLA, CDH11, DNASE1L1, EHHADH, SMPD1, SLC7A9, DOP1A, SCFD2, SEC11A, C16orf58, MLF2, PTEN, ATP6V1A, PHTF2, DECR1, JAM3, TUBB4A,
SH3KBP1, UNC45B, MYNN, PDZRN4, PTPN1, TAB3, UCHL5, LIG3, NPR2, LOC106506400, ENPP5, MAK16, AFTPH, NASP, PLPP5, CATSPER2, LOC100737113, TRIM27, SGF29, ARL4A, PIGB, CD99L2, PYGO1, ENTREP1, LOC102165849,
EDA, ANXA1, PRKAG1, SNRNP200, PLD1, CAMK2D, PEPD, VCAM1, EDEM3, POGK, RNF181, DNM3, SUSD6, P4HA3, CRAMP1, CRYZ, C1QTNF7, USPL1, CHORDC1, TRAF3IP2, ZNF217, TTC22, CELSR1, TBC1D22A, SEC23A,
GOT1, OFD1, LOC100624149, FBXO33, PPP1R15B, AGO4, NDUFAB1, CD84, NRSN2, SCAF4, MEX3A, PIGV, C5H22orf23, BYSL, CAND1, ACVR1, ATP6V0D1, ADGB, PRCP, PYURF, TMBIM1, HYCC2, ABHD12, CREB1, ZC3H7A,
IBTK, VAPA, TTLL10, MIR1343, DHX37, UFL1, AFF4, BMP15, MESD, XIAP, KMO, OR13G1, TBC1D22B, AHI1, EPDR1, PNP, STAT2, COMMD6, STK38, NUTF2, NAA60, OGT, MCM4, ARMC1, PDGFC,
GPR173, SCMH1, GRIFIN, SETD1B, TLCD3A, SNX1, HOOK3, ETS2, PARP4, ADAMTS13, HP, NEK9, PIK3AP1, PCF11, LOC100155572, COQ5, NQO1, UVRAG, PRUNE2, UGDH, GOLM1, AMMECR1, KIF5B, MOSPD2, PRKAA1,
NCS1, STX7, DENND10, TANC1, PIH1D1, TADA1, EHD1, AGO1, ASCC2, PRCC, CUL2, ENPP2, TBXAS1, ITGA8, MIF4GD, SNX29, NDUFAF3, MYC, SHISA5, LPIN1, ZFYVE21, CCNDBP1, TADA3, KIF14, UROS,
ATXN3, NABP2, PSME4, OSTC, ADD1, ANKRD28, CEP97, CARM1, RPAP2, TRAK2, RHOQ, ETFA, GDAP1L1, MRPS2, AKTIP, SSH3, ABHD14A, MYO5A, SLC6A6, ACACA, CPE, CRKL, EGFL8, ARL1, ANKRD27,
CST3, IGF2R, AP5S1, LRCH1, SSR1, AGL, ATRNL1, ACKR3, ADGRE5, ANXA7, CROT, BRICD5, MEGF6, LOC100154179, GSTK1, MAP1A, VPS36, MON2, SMYD1, PTGFR, TNPO3, ERO1A, CSMD1, FLNB, CTF1,
ICE1, CCDC80, MRPL43, ELF4, EIF2S1, NARS1, TTC23, TET3, DICER1, RPS6KC1, RAPGEF1, GNA12, ATP5F1A, ZRANB1, INTS6, KLF6, MMP24, CD58, CDH22, WRN, RPS2, DLST, PRNP, PSME2, MBIP,
GPT2, HDC, RBM26, PGAM1, CA10, CCDC97, RHOBTB1, GABARAPL2, AKR1B1, POLDIP2, CNOT7, TYROBP, CHRDL1, ARIH2, PTPN4, SRSF10, IFIT5, GDF9, IMMT, MATN2, LOC100152536, TCAF1, LIPE, BCLAF3, FBXW4,
CBR4, LOC100624329, MYO6, FARP1, DHX32, TRMT13, CNTLN, SH3BP5L, PNPLA2, ANKRD13C, ARHGAP12, ABITRAM, RASA2, LOC100737265, SLC10A3, NEIL3, APCDD1L, RIPOR1, ANP32A, SEPTIN2, BCL2L1, RALGDS, TTI1, SCAMP2, TENM3,
FURIN, STXBP3, ABR, KCTD3, IL17F, APBB2, LMBRD2, GPC6, LIMA1, AZI2, C1QTNF1, SDE2, CHST10, RNFT2, ANGPTL2, SUFU, ACSS3, TTK, PPIF, CLIC4, MBD6, WHR1, ZFP36L2, PCBD1, FBXO9,
PEX19, PUS10, SLC25A43, ING3, HEXA, DLAT, CYB5R3, VRK1, FCF1, RRAS, LSM14A, HS6ST2, COPG2, A0A286ZHX0_PIG, TMEM263, TM2D3, ANK3, ZNF706, ABCB1, SNX31, DCTD, PON2, EIF2B5, AHCYL2, LOC100738412,
PDPK1, INTS4, SSBP4, SEC61B, SYNPO2, PGS1, STIL, CD302, GPAM, PUM2, ACE, PFAS, CD109, OMA1, CUL3, HOPX, ADAMTS6, AHNAK2, TRAPPC9, HUS1, POC1B, SCO1, KIF13B, SZRD1, ATP2B4,
DNAJC7, OGDH, MMS19, MYO10, RCN2, CMBL, PPP1R7, CENPV, PM20D2, RAB19, PLEKHB2, RAD18, ASB13, CHST11, DPP6, PPIL3, EN2, MSRB2, LIMK2, MRE11, THRB, C11orf52, DONSON, MRRF, ASPNAT,
CHMP2A, AKAP17B, GLI1, AAMP, TRMT10A, PAK1, MIR503, TMED4, TMEM47, KLF4, NHLRC2, TFB1M, PLEC, TPP2, FRY, NAPA, RYBP, ACO1, HBS1L, SLC25A36, SUDS3, C1orf53, FBXL4, FAM204A, HSD11B1,
PTGIS, COMMD4, PHKA1, KIF3C, KLF1, ZFP64, SLC49A4, DIABLO, PLAC9, SLA-DQB1, NUDCD1, TBC1D5, MRPL47, GYG1, DOC2A, DIAPH2, CDKN2C, TMEM108, LRRC20, ABI3BP, FBH1, MIR210, CCT4, NAA10, BCL2L13,
IARS2, SNF8, ZCCHC17, CCNL2, WWP1, ECHDC2, CDYL, NUS1, CC2D2A, MPPE1, ZCCHC14, INTS6L, RBM48, RIT1, SLC26A6, SMARCC2, ARHGAP39, ATP13A3, SYNE4, DUSP18, ECD, ARMCX2, CTDSPL, TMCC3, PTPRK,
MASTL, SUPT5H, GYS1, CDC26, RNF145, CBX4, GPR137B, TWF1, POU6F1, MARCKS, KPNA7, NFATC2, P2RX5, MFAP2, AP5Z1, HYCC1, ITGA2B, TMEM68, TMEM131L, FUCA2, CASP3, MIR338, GID8, PRR30, RASSF2,
RGS4, GPER1, PDK3, IGFBP4, CDC42EP4, MED23, TCF4, NIT1, CNNM3, SEMA4D, VASH1, NAPG, DYNC2H1, SVEP1, GAA, GARRE1, DTNA, SRSF6, TRIT1, CYTH1, LIPA, RIGI, LUZP1, TMEM106B, DNTTIP2,
PARVA, DFFA, GPR155, ST6GAL1, LOC110257935, E2F6, LCORL, KRT8, MAMLD1, SMTN, DCBLD2, AK5, ADIPOR2, ATP2A3, DPP9, MTF1, HSDL1, PTPRG, BOD1, LRRC27, FAM13A, TTLL3, DCTN5, IFT172, RBM15,
ACP1, APPBP2, KLF5, BCAP31, FAM221B, ALDH3A2, SPATS2L, CTNNA2, PIP4K2B, SC5D, CAPZA1, NIPBL, ZMYM2, CLDN4, TBC1D19, ZNF134, PI4KB, SLC35A5, SNRK, NABP1, TMEM43, OXSR1, USF1, ZNF280C, ALDH9A1,
OSTF1, LOC110255204, CHIC1, SPRED2, SYNCRIP, WDR86, BMP6, NCAPH, C1QA, SLC35A1, MARCHF6, ELN, TBC1D13, PPHLN1, PLEKHG2, ANKRD12, FIBIN, MIR107, DDX21, ASAP1, MIR326, PIGO, ATP1B2, MED1, PIGN,
RBM4B, TASOR, HNF4A, RTCB, MAP3K21, MSL1, FRMD6, BCL9L, ACBD3, RIPK2, DUSP1, ZMYND11, CAPZA2, EDC4, MFNG, NCAM1, BMP7, LOC110255326, SCARA3, KCNQ4, CHMP3, TMED3, SACK1A, TRAF4, PHF12,
EPB41L2, UBXN2B, SLC16A5, TSPAN14, F1RIK6_PIG, SPCS3, TMEM87A, ATG3, CRISPLD2, MBTPS1, MIR320, DDX28, NSUN2, SEMA3C, NEK7, H2AZ1, LOC100514909, RPA3, HIF1AN, PLEKHA1, UIMC1, TTBK1, NDUFA9, RHNO1, DDX10,
CHD4, WNT10B, ARID4B, INTS12, POLR2C, TG, ISG15, GTF3C5, VDAC2, HAX1, PGP, PLOD3, GRN, PSIP1, ELL, PUS1, CCDC71, XPNPEP1, CRB2, LRP10, BICRAL, LOC100624086, ME3, ASAH1, PIGC,
ARHGEF11, SREK1IP1, RAB14, TFIP11, VPS39, NUP205, FOXP4, HCFC1R1, EBAG9, BOLA1, BAZ1A, SRCAP, NHERF1, ASH2L, OAS2, AP2A1, RHOT1, THUMPD3, GGCX, ERI3, LOC100512195, IPO11, DNAJB11, MFAP3L, RBPMS,
RASSF8, MAPKBP1, CHCHD5, LOC100522887, IGSF3, CDC42BPA, C4A, DNAJB2, ANKRD13A, SMG7, PLEKHM1, NFKB1, TMA7, SPI1, ZDHHC9, CD34, ATXN7L1, MRAP2, SOCS7, NSUN4, TP53INP2, CAMK1D, SGCA, LRRK1, MINPP1,
PES1, BLTP3A, NUDT7, SRP54, KLF12, FOXE3, CYP17A1, GIT2, MED14, NKAPD1, SNAP23, FAM135A, WDR70, SEM1, ADGRB3, LOC100620521, CYTH2, ZNF740, KLHL3, HELB, NHS, DCTN2, GNL3L, DAZAP1, PDGFD,
FAM174B, CCDC71L, ARPC5, RBAK, SENP1, AHCYL1, CAB39L, TAPBPL, NUP153, DNAJC13, ACSBG1, ATP9A, NRDC, I3L7K4_PIG, RBM6, TNFRSF11A, MARF1, LOC641352, SLC9A1, MOV10, MAOA, COLGALT2, ATP8A1, NOL11, CCPG1,
CASP8AP2, CDAN1, UBTF, UBE2C, TARBP1, OGFRL1, DPEP1, CCDC47, MST1R, ATF2, UBE3C, ZNF512, DTL, KCTD5, ADCY3, PREPL, NME1, CNOT8, ADAMTS10, ZFAND5, PELI2, RABGAP1L, MADCAM1, CDK9, TXNDC11,
NOL12, ACP6, CYP27A1, NUCB1, DCTN1, SIDT2, PCDH17, TACR3, SRPRB, FOXJ3, ERH, RGS16, EIF4A3, CCDC50, MARCHF5, ZNF436, CRYBB3, CABIN1, RHPN2, VEGFA, MRPS17, INSIG1, MDM2, BMP4, RBBP6,
MRPL18, IFI30, B4GALT3, MIMS2, IDH3B, ABCC2, LZIC, ZFYVE1, BICDL1, VAMP2, DPY19L3, SRBD1, CAMK2G, BET1, FUT1, NIBAN1, C1QTNF6, P4HA2, CTSV, ABCC9, OIP5, PPM1A, LRRC3C, FAM117B, AMIGO1,
LARP4, DCAF6, SMO, HIBCH, RFX3, PROCR, BAIAP2, SPRED1, AKAP7, DESI2, PDIA5, EIF2B1, KAT6A, WDR62, MTIF2, SNAPC1, ACSL3, PREP, PHB2, COG4, SLC5A9, LOC100513889, SEC24C, B4GALT5, SMARCA1,
RIDA, KDM5A, SPHK1, SLC18A2, SORCS1, ADK, DGUOK, ASTE1, OGA, IFT22, ESF1, CAPRIN2, FBXL19, SSTR5, LHPP, VKORC1L1, COBLL1, DCX, POLR2B, PGM1, CELF2, NDFIP1, COL22A1, HIRA, CYC1,
CHMP4B, HYOU1, THSD7A, NNAT, MIR212, APAF1, ARG2, MGLL, TMEM209, MCRIP2, PSMA3, CPEB2, TEP1, HADH, ZNF385D, PTTG1, DOK1, PCDH7, PPM1B, SLC25A1, PPARD, KIFAP3, DLGAP2, MIR185, SHC1,
SH2B3, MRPL10, ANAPC1, GTF3C3, TMEM33, STK3, ALG6, LZTR1, ND6, ADNP2, CNTN3, KPNA3, GCLM, RBSN, VANGL2, RAB3B, GUCD1, RBPMS2, MTCH1, NME4, XRN1, NWD2, CLUH, ERLIN2, SKA1,
FGD3, CAVIN2, SCN4A, CD1D, KIF21B, PFKP, ESCO1, TMEM74, EIF1, GAS2L3, VHL, ATF7, THAP11, RARS2, PRM1, MED9, RUNX1T1, RSF1, TBC1D10A, SMC6, ISLR, ZNF674, TMED8, LIMD1, ATP10D,
DENND4A, VPS13D, NPY1R, MANF, UBE2Q1, TSC22D2, SLC10A7, RNF13, CYFIP2, AGPAT3, PPIL4, WWTR1, ST3GAL5, GIGYF1, WRAP73, PLCB4, ssc-miR-769-3p, MIR383, PPP4R2, RAB40B, SLC9A8, POLR1D, DDHD2, SLMAP, CNRIP1,
EPB41, GBF1, PCYT1A, PARP8, TTC31, SUPT6H, CPLX1, LPIN3, KIAA1549, DOCK7, MCM8, PPP2R2A, PIP5KL1, COG5, STRBP, SIKE1, PIP4K2A, TEX10, HS6ST1, TBCK, CMTR1, NOTCH4, KCNMB1, MTSS2, PITPNA,
APMAP, LUC7L3, CLU, PRKN, PANK2, SEC63, AKAP10, STAU1, TLK1, EIF3J, PTAR1, TEX261, NR1D2, KLF7, DHX16, NCOR2, HTRA3, DRG1, FRRS1, ALDH2, USP32, ANKRD40, MAD2L1, CDK14, LEMD3,
PLPP4, CCNK, CAPN15, ZSWIM6, PRRX1, CLASP2, CSGALNACT2, COPS4, LEF1, DGKH, ATAD2B, VLDLR, ORMDL2, ARHGAP21, CFL2, GCA, CCT5, ACADVL, CDK10, CPSF6, SS18L2, ARMH4, C1QC, NCK2, SLC25A4,
CCT7, MFSD11, FGF13, ACVR1B, LRCH3, ADD2, ARHGAP42, ME1, FBLN5, TRAPPC4, TMEM170A, KATNA1, TRA2A, NECAP2, MED15, SLC25A11, RLIM, MRTFB, MIOS, PARG, SECISBP2, IKBIP, CHMP4A, ZBTB11, F1RW79_PIG,
SERPINB9, ATP1B1, TMX3, MTHFD1L, CBL, USP13, UBL5, NREP, MAN1A1, CTRC, RTL1, PFKL, PBXIP1, RNF41, PRIM2, MTMR3, CYSRT1, CLDN3, EEF2, PSMF1, PPP4R3A, SNX7, VARS2, FAM171A1, BAG3,
PEA15, COX7A1, TOM1L1, THAP12, NECTIN2, LOC100623255, ZBTB22, METTL4, SMIM15, SKIC2, SMPD4, DHTKD1, PIP4P2, LOC100736566, LRRIQ4, VPS53, ZNF606, LPGAT1, POLR2A, CCHCR1, MRPL45, NR4A1, DCHS1, NELFE, MARK1,
CLCN3, GK, DNAJC3, ARFGEF2, EPB41L1, BCKDK, PIP4P1, CSRNP3, PINX1, RABIF, PIANP, PYROXD1, SZT2, G6PC3, GSR, HSD17B12, ssc-miR-30a-5p, COMMD8, NTN1, SNX3, NUP85, MXD4, STX6, ZBTB39, ALG10,
LAMC3, CEP89, LAMTOR3, NXT2, TMX1, TNRC6B, DES, TYMS, TADA2A, ZCCHC2, SESN1, PRRT1, TLR2, JADE2, EYA1, DPP10, RUNX3, TBC1D8B, BDP1, I3LAX9_PIG, CEP20, ACSF2, USP12, UAP1, RETSAT,
ARHGEF17, GSTCD, JADE3, KATNAL1, FBXO8, TERF1, CSNK1G1, SRGAP1, ZNF346, LOC100157987, CCM2, SPOP, MPLKIP, TOX4, AMT, NFYB, PERP, SERPINF1, MSRB3, HHIP

Genes annotated directly: confidence 2, Array (993):
KIRREL1 IFNGR1 RAB7A CALU ARHGAP5 EIF4H PGM5 MIR328 TLE4 IPO5 LHCGR ABLIM1 SLC30A6 CALM1 LAMC1 DPP7 AFF2 DDR2 FMOD TP53INP1 SELENON TSEN15 BZW1 QKI MRPL17
S100A11 IDE ASIC1 MBNL1 TACC1 AURKA MLXIP CLDND1 KIFBP PAPPA MICAL2 TFPI2 POU2F1 TXN TPR TRAM2 SMAD2 MORF4L1 ACTN4 LOC102164863 TM4SF20 OLA1 GET4 LOC100158121-2 TJP1
RMND5A DCN STX16-NPEPL1 PTPRS HUWE1 FHIP2A KMT2E DGCR2 PSMB6 LOC100739719 THBS1 PIK3C2A SDC2 SURF4 SIK3 MEAF6 PHF20L1 PWWP3B SUCLG1 SNAI2 TEAD1 EXOSC7 PXK STAT1 GDI2
CCSER2 UBA1 MYL12A TNFRSF1B FXR1 FBXL20 COL12A1 MIR574 MAX NOTCH2 CYB5A MAP1B SLAIN2 SPARCL1 ZDHHC6 DEDD ANXA11 ATN1 CILK1 DYNLL2 ARL6IP1 MADD CNIH4 CTSC RPN1
RYK NUFIP2 ssc-miR-202-5p ZMYM3 HSD17B8 IGSF11 NFE2L1 MED28 CDC45 FRZB THOC2 SULF2 SERBP1 HNRNPC FKBP10 SLC25A35 RBMS2 TSLIG3A SUZ12 VCP GANAB ATP5MC2 TET1 BCL7C HSP90AA1
COL5A1 FAXC OLFML3 ABCB7 AP3M1 IRS1 RPL36AL ZBTB17 NISCH RPS9 RNF38 EPS15 OXA1L RNF10 CCNB1 SCARB1 MKLN1 ERGIC2 CAPZB RDX NOL4L SRPK1 ACTR2 NF1 PSMB4
PPIA DYNLT1 INHBA KARS1 KIT SEMA5A PCNA ARCN1 TIMP1 YEATS2 THRAP3 AMIGO2 SGCE PLXNC1 TNRC6A C5orf51 RPS5 CNOT1 PBX2 PPIL2 TRAK1 ESD EIF4G1 ARL6IP6 CPSF3
DPM1 SOD1 NLK CCAR1 ERCC3 FNDC3B TWSG1 NDUFV3 TOP2A TTC7B NDUFS4 ANKLE2 ADGRA3 YWHAZ ENO1 EIF5 EWSR1 SRSF3 PDE4D C1QB EIF3K MGA KLHL28 HSP90B1 ssc-miR-181d-5p
GABARAP EI24 RAB10 DYNLRB1 RPSA PLXNA1 MGP MYH11 FRYL ODF2 POLDIP3 CADM1 I3LBH4_PIG SLA-6 SGSH LCLAT1 MRPS10 BBX PPP4R3B TMEM9B DAPL1 TPST1 SLC6A8 BAZ1B PTPN14
PDGFRA ATF4 CD47 EIF4A2 FYN NEGR1 SLC41A1 LTA4H CITED2 PPP3CA UBE2H NBR1 PRUNE1 IDH2 ACTR1A PRKAR2A DROSHA FHL1 RFX7 PCOLCE SGCD F1S0K0_PIG PI4KA FGFR2 CTSL
GREB1 NDUFB8 DCAF7 COPS3 PTGES TXNDC15 GSK3B SELENOP DLG5 EXT1 TRIP12 TMED10 TIMP2 GPRASP3 RNASE1 TAF9B CDC73 NR2F2 SRPX SERP1 HMGN4 YIPF3 GREB1L VPS28 SRI
SNU13 FTL ANXA2 FOXK2 KAT7 UBE4A APLP2 CDIPT ABHD2 IGFBP5 SLC60A1 BCAT2 BAZ2B PIK3C3 SOS2 TUSC3 HIF1A PSAT1 GLG1 PKIG DYNLL1 ENTPD1 CXCL12 SLC2A3 HNRNPK
SLA-DRB1 ANXA5 ACY1 PRPF8 TSPYL1 IGBP1 SF3B3 USP25 GLCCI1 RPL12 YBX3 CNOT9 CNNM2 REEP3 TUT4 LOC100515554 NELFCD ADGRG1 PSMD10 JUP SKP2 IST1 RND3 YAP1 A0A5G2QKX6_PIG
CCDC186 ITPA DEGS1 NFE2L2 TRIOBP TMEM45A PPT1 TAGLN DDIT3 CACUL1 FOXO3 PNRC1 SRSF1 UBE2L3 SLC25A44 ATP1A1 KCMF1 PCMTD1 RACK1 OAF RPL6 DCTN4 TSN TPX2 ATG4A
RPS27 TM9SF3 EMC4 COL3A1 EIF6 COPZ2 PSME3 PRKAR1A RGS5 PCGF2 WBP1L GRB14 ATP11B UBAP2 A0A287BDP1_PIG LDHB STT3B ACTG1 CERS2 PTDSS1 TTC13 CALD1 USP22 MINDY1 PLPP1
NSD3 TET2 PDE8A YWHAH RTN3 TMEM131 MAPK1IP1L BASP1 AIMP1 TAF1 PRKAR2B RANBP9 DYRK1A ATXN1 MAPRE1 AR GOLIM4 TBL1XR1 RNPS1 MEF2D NRP1 DPY30 PPP2R1B JAZF1 PDIA3
UTRN ARID2 BUB3 PRRC2A STAU2 CAV1 VCL ENPP1 TGFBR2 MICU2 REXO2 MYO1D FBN1 ATXN2 TIMP3 LOC100519675 SMIM11 UBAP2L AKR1A1 WDR82 STAM2 PRDM2 THSD4 SLC30A9 CCN2
ANPEP PRP4K USP30 RNF150 USP7 COPA PSENEN GABBR1 HNRNPUL1 BRD2 CCDC6 SLA-DQA MCM2 CETN2 CASK GLUL VKORC1 TCF7L2 PLOD2 TXNDC12 BMPR2 VAPB CLINT1 MEF2A NR2C2
CAPN2 VCAN FXYD6 ADGRA2 RPS6 UBN2 ZFAND3 STT3A PNISR ZBTB20 GPBP1 ATP6V0E1 PLTP NACA CPNE3 TAB2 PICALM ELOVL5 SGPL1 PLPP3 LUM EXOC1 TP53BP1 GATA6 GOLGA7
RNF144A MAN1A2 LOC100517166 CCNY LOC100154071 ADD3 SAP18 TPM2 ID2 SLA-DMA ETV6 QDPR TOMM22 YWHAQ MTMR2 SLK ATAT1 CDS2 ACTN1 LOC100624648 A0A5G2QCF0_PIG HACD3 ACLY SUMO2 LARP1
GLTP MYL9 GBA1 CCNT2 RTL6 PRELP LTBP1 IVNS1ABP ARF1 GNA13 TAF2 ZYX ROBO1 PPIB GOT2 A0A287B6B5_PIG EEF1B2 FCGRT ANG VPS29 DAB2 EIF4EBP2 MED13 DOCK5 TPM1
BIRC6 AGPAT1 PTMA LY6G5B AP1G1 FEM1B MSN MEA1 STRN S1PR3 GTSF1 FYCO1 FHOD3 CYB5B PLP2 PPP2R1A SHOC2 RNF4 ABCG2A NRAS UCHL1 MED13L TFG ACOX1 ARVCF
SEC31A OTUD5 TPI1 PPARG SQLE COL6A2 RAB23 BNC2 MED12 FN1 ATRX IL6ST REV3L CFLAR PCBP1 TLR3 HLA-DRA UQCC2 THRA EIF3H NFIB UQCRC2 FBXL5 BMPR1A ST3GAL2
GOSR1 ATF6B PCBP2 SMC3 FBXO21 SDCBP CDC42 GRAMD1B EPAS1 EIF2A RALGAPB ACTR10 ERP44 ARHGEF9 TRPC1 CPD IGFBP7 BTBD7 PRRC2C UBB ADGRD1 RPRD2 LMAN1 CCND2 DDX17
RAE1 CDK4 PIAS1 ZMAT2 COX7A2L HSF4 CSTF1 FIP1L1 DAB1 APEX1 NDUFV2 RC3H1 LGALS8 PARP1 CREG1 EMP2 LGALS9 SREBF2 NDUFA12 STAT3 EXOC2 IGF1R CAP1 ARRDC4 LOC100127131
LOC102165761 DDOST LENG8 CD276 ARHGAP35 ALG11 CSDE1 TNKS RB1CC1 HMBOX1 ATP5F1B MMADHC PKN2 DDR1 H3-3A PPP1CB RAB5A ZNF207 PYGL HIPK1 TRRAP TMEM59 MTDH TUBB G3BP1
B2M RPL34 ZNF652 USP9X VEZF1 SRSF7 WSB1 MEX3C PABPC1 EIF3L LGMN BPNT2 ND4L TSPAN3 ILRUN PIK3R1 PBX1 CCT3 EPRS1 ITPR2 JOSD1 CBX3 NCSTN TGM2 PRDX1
TRAPPC6B SRRM2 TNKS2 SH3PXD2B XPO6 PAPOLA TXNDC5 GPAT4 ACTR3 SF3A1 ISG12(A) PPP1R12A LRRC28 SMARCA5 RBBP7 MACF1 DPYSL2 RTF1 BNIP3L UBE2J1 PPP2CB DAD1 PIGU SUPT20H ACTG2
LAPTM4A TM9SF4 NCOA1 KPNB1 DPAGT1 CREB3L2 FUBP1 CBFA2T2 CPNE1 PDIA6 PTBP3 ADNP RABEP1 RPL10A RRAGA CSTB ATF6 RBM39 EDNRB DIMT1 FERMT2 ECPAS MANEA EXOC4 RANBP1
PSMA4 F1STV2_PIG HSPA5 MAB21L3 VDAC3 GLT8D1 HNRNPF SPCS2 NOP58 HNRNPDL PTPN13 PGRMC2 LAMTOR5 MORF4L2 FBLN1 FOXO1 OSBPL3 LAMB2 NCOA3 UBA3 MYOF GSC2 COL5A2 EIF5A ARSA
RASL11B LAPTM4B PUM1 ABCE1 TAOK1 EML4 CDH2 MLLT10 CNN3 SYNE1 NICN1 APOD MID1 WNK1 MTCL2 SLC3A2 GRIA3 RPL5 KIDINS220 MMP2 ZBTB44 LOC100624650 ARPC2 SRPRA ECE2
SEC24D AGFG1 PCNX1 RNF146 HSD17B1 CRIM1 LPCAT3 SERPINH1 CYBRD1 OBSL1 GGN HSPG2 ATP5IF1 DTNB ATRAID KMT2A JCAD BCLAF1 P4HA1 ANTXR1 PLA2G4E ANTXR2 MAGED1 JMJD1C HSPD1
SLC4A3 HIP1 DDX6 SNX17 TSPYL2 NKTR PPP3CB NEO1 ZFP36L1 TMED2 WASHC5 TUBG2 STX5 BSG GTF2A2 TSC22D1 GPM6B TBCD KCNMA1 PDCD6IP PLA2G7 SLC22A17 AIDA H2AC21 CLOCK
A0A5G2QBT0_PIG PABPN1 RPL19 CNGB1 CDC27 LAMA2-2 CLSTN1 SARAF INO80D KANK4 C7 PAPSS2 BGN SMAD4 TMEM255A SAT1 ZC3HAV1 SLC40A1 LSM1 PANK3 GCLC ROMO1 ST13 NUCKS1 FUS
MED6 PAK2 CHP1 RALGAPA1 PHYH HSD17B4 FLOT1 SLC38A2 SPOCK3 MRPS6 GSTA1 HDAC1 CCNG1 SEL1L MAPRE2 FDFT1 TXNIP CTNNB1 FRS2 TAX1BP1 GATAD2B RALBP1 BRAF MAPK1 RHBDD2
FST SLC31A1 ATP5PB EIF4G3 CCNH PDIA4 GAB1 CCNI HNRNPA2B1 BRD4 VGLL3 FZD5 SSB DHRS3 TSC22D3 SEMA3A DAG1 RAB11FIP2 RBMX BMP1 PSAP UBR4 HNRNPA1 PSMB1 COPG1
LOC100737768 SRSF2 CPED1 SP1 MPZL1 WAC ACO2 RPS24 CHPF2 DISP1 SF3A3 SLC29A1 SRF RNF2 ARFGAP3 DAZAP2 CSNK2A2 ATF7IP MBD5 RAD23B YPEL5 CTSH PPT2 CD55 PNRC2
RPS18 GNAI2 SDHA ABHD16A MYADM BCL9 ERC1 HACD2 MDH2 CSNK2A1 HNRNPL MDH1 SORT1 NID1 NR5A1 PPP1CC VAMP7 SLC25A3 POLR2F GNAI1 MRPS21 ANKIB1 MFGE8 SYNJ2BP DKC1
KIF2A PFN2 NCOA6 H1-3 RRBP1 DTD1 CD164 ATP5MC1 PCYOX1 FOXN3 MSL3 IDS WIPF2 LIX1L AKAP13 PTP4A1 TAGLN2 PPP1R2 CUL1 SERINC1 ANKRD17 PLD3 COX6A1 TMSB4X SLC25A5
EIF4A1 MSI2 ZP4 SELENOF USP24 ZAR1 PGK1 R3HDM2 TMEM141 KRTCAP2 EMSY SLA-2 SLC9A6 ITM2C SF3B1 NPTN KDM2A CTSB

Genes annotated directly: confidence 3, Array (65):
- ND3 (NADH dehydrogenase subunit 3)
- COL6A3 (collagen type VI alpha 3 chain)
- A2M (alpha-2-macroglobulin)
- ACTB (actin beta)
- SSR2 (signal sequence receptor subunit 2)
- YWHAB (tyrosine 3-monooxygenase/tryptophan 5-monooxygenase activation protein beta)
- APP (amyloid beta precursor protein)
- PLS3 (plastin 3)
- B4GALT1 (beta-1,4-galactosyltransferase 1)
- COL1A2 (collagen type I alpha 2 chain)
- INHA (inhibin subunit alpha)
- COX1 (cytochrome c oxidase subunit I)
- RPS4X (ribosomal protein S4 X-linked)
- ssc-miR-10a-5p
- ATP8 (ATP synthase F0 subunit 8)
- SON (SON DNA and RNA binding protein)
- SDHB (succinate dehydrogenase complex iron sulfur subunit B)
- FKBP1A (FKBP prolyl isomerase 1A)
- GNAS (GNAS complex locus)
- VIM (vimentin)
- A0A286ZUD7_PIG
- BAG6 (BAG cochaperone 6)
- LOC100621389-5
- COL6A1 (collagen type VI alpha 1 chain)
- TMSB10 (thymosin beta 10)
- ITM2B (integral membrane protein 2B)
- MUC13 (mucin 13, cell surface associated)
- GAPDH (glyceraldehyde-3-phosphate dehydrogenase)
- DDX39B (DExD-box helicase 39B)
- GJA1 (gap junction protein alpha 1)
- SPARC (secreted protein acidic and cysteine rich)
- RPS3 (ribosomal protein S3)
- ND5 (NADH dehydrogenase subunit 5)
- ACTA2 (actin alpha 2, smooth muscle)
- JAK1 (Janus kinase 1)
- CFL1 (cofilin 1)
- TMBIM6 (transmembrane BAX inhibitor motif containing 6)
- GSTA4 (glutathione S-transferase alpha 4)
- CCDC25 (coiled-coil domain containing 25)
- HSP90AB1 (heat shock protein 90 alpha family class B member 1)
- MLEC (malectin)
- ND4 (NADH dehydrogenase subunit 4)
- RPL4 (ribosomal protein L4)
- SCARB2 (scavenger receptor class B member 2)
- NUDT3 (nudix hydrolase 3)
- ND2 (NADH dehydrogenase subunit 2)
- CYTB (cytochrome b)
- GPI (glucose-6-phosphate isomerase)
- ATP6 (ATP synthase F0 subunit 6)
- IGF1 (insulin like growth factor 1)
- RPL8 (ribosomal protein L8)
- SERPINE2 (serpin family E member 2)
- LAMP2 (lysosomal associated membrane protein 2)
- COX2 (cytochrome c oxidase subunit II)
- HTRA1 (HtrA serine peptidase 1)
- COX3 (cytochrome c oxidase subunit III)
- IGF2 (insulin like growth factor 2)
- PKM (pyruvate kinase M1/2)
- HSPA8 (heat shock protein family A (Hsp70) member 8)
- EEF1A1 (eukaryotic translation elongation factor 1 alpha 1)
- NFAT5 (nuclear factor of activated T cells 5)
- TUBA4A (tubulin alpha 4a)
- ND1 (NADH dehydrogenase subunit 1)
- ssc-miR-499-5p
- RPS12 (ribosomal protein S12)

Term: ovary
One of the typically paired essential female reproductive organs that produce eggs and in vertebrates female sex hormones.
Identifier: BTO:0000975
Parent terms: is a female reproductive gland; is a internal female genital organ
